# btg family proteins and cell cycle regulation

Organism: Homo sapiens
Source: Harmonizome dataset Biocarta Pathways
Set type: pathway
Association: protein-pathway associations from curated pathways
Measurement: association by literature curation

Genes (9):
- BTG1 (BTG anti-proliferation factor 1)
- BTG2 (BTG anti-proliferation factor 2)
- CCND1 (cyclin D1)
- CHAF1A (chromatin assembly factor 1 subunit A)
- CHAF1B (chromatin assembly factor 1 subunit B)
- HOXB9 (homeobox B9)
- PRMT1 (protein arginine methyltransferase 1)
- RB1 (RB transcriptional corepressor 1)
- TP53 (tumor protein p53)

Link: http://cgap.nci.nih.gov/Pathways/BioCarta/h_btg2Pathway
